protein dephosphorylation (GO:0006470)
Drosophila melanogaster, FlyEnrichr library GO Biological Process GeneRIF

Set type: genes linked to the term through PubMed papers that mention both

Genes (29):
Cdk1, Cenp-C, cN-IIIB, CycG, Dd, dock, Dscam1, E(spl)m8-HLH, flfl, Fmr1, gnu, hpo, InR, Mps1, mus101, ninaE, par-1, png, Polr2A, Pp1-87B, Ptp61F, Ptp69D, sav, sds22, sli,
Ssu72, Top2, trp, wdb
